Cell type: Gastric chief cell, Stomach
Species: Mus musculus
Database: CellMarker 2.0
Cell Ontology: CL:0000155
Papers: Spatiotemporal reprogramming of differentiated cell underlies regeneration and neoplasia in the intestinal epithelium. Nature communications 2022 (PMID 35314700)
Tissue: Stomach
Condition: normal

Marker genes (1):
- Pgc (progastricsin (pepsinogen C)): experiment (PMID 35314700)
